GO term: sulfuric ester hydrolase activity
Species: Canis lupus familiaris
Database: Gene Ontology annotations
Description: Catalysis of the reaction: RSO-R' + H2O = RSOOH + R'H. This reaction is the hydrolysis of a sulfuric ester bond, an ester formed from sulfuric acid, O=SO(OH)2.
Identifier: GO:0008484
Synonyms: sulfatase activity; sulphuric ester hydrolase activity
Parent terms: is a hydrolase activity, acting on ester bonds
Child terms with annotated genes: arylsulfatase activity (10); cerebroside-sulfatase activity (1); iduronate-2-sulfatase activity (1); N-acetylglucosamine-6-sulfatase activity (3); glucuronate-2-sulfatase activity (1); N-sulfoglucosamine-3-sulfatase activity (1); N-acetylgalactosamine-6-sulfatase activity (1)
Aspect: molecular function
Evidence codes: IBA biological aspect of ancestor; IEA electronic annotation

Genes annotated directly (2):
- ARSJ (arylsulfatase family member J): enables, IEA; IBA
- ARSI (arylsulfatase family member I): enables, IEA; IBA

Genes annotated directly: enables, IEA (7):
SULF1, ARSB, SULF2, SGSH, IDS, GALNS, GNS

Further genes annotated to more specific terms (7):
ARSH STS ARSA ARSK ARSG ARSD ARSF
